# alcohol-induced mental disorder

Organism: Mus musculus
Source: Alliance of Genome Resources disease annotations
Evidence codes: IEA electronic annotation

Disorders stemming from the misuse and abuse of alcohol.

Associated genes (3):
- Foxo4 (forkhead box O4): marker via orthology, IEA based on Foxo4 (Rno)
- Ankk1 (ankyrin repeat and kinase domain containing 1): implicated via orthology, IEA based on ANKK1 (Hsa)
- Drd2 (dopamine receptor D2): implicated via orthology, IEA based on DRD2 (Hsa)

Further genes annotated to more specific terms (45):
- Dnmt1 (DNA methyltransferase 1)
- Hdac4 (histone deacetylase 4)
- Hdac2 (histone deacetylase 2)
- Slc13a2 (solute carrier family 13 (sodium-dependent dicarboxylate transporter), member 2)
- Avp (arginine vasopressin)
- Oprl1 (opioid receptor-like 1)
- Ube3a (ubiquitin protein ligase E3A)
- Igf1r (insulin-like growth factor I receptor)
- Setd7 (SET domain containing (lysine methyltransferase) 7)
- C3 (complement component 3)
- Mtr (5-methyltetrahydrofolate-homocysteine methyltransferase)
- Gabrg2 (gamma-aminobutyric acid type A receptor, subunit gamma 2)
- Dnmt3b (DNA methyltransferase 3B)
- Mecp2 (methyl CpG binding protein 2)
- Prl (prolactin)
- Pnoc (prepronociceptin)
- Psmc6 (proteasome (prosome, macropain) 26S subunit, ATPase, 6)
- Igf1 (insulin-like growth factor 1)
- Hc (hemolytic complement)
- Gabrb3 (GABRB3, gamma-aminobutyric acid type A receptor subunit beta 3)
- Dio3 (deiodinase, iodothyronine type III)
- Per2 (period circadian clock 2)
- Tmcc1 (transmembrane and coiled coil domains 1)
- Htr2a (5-hydroxytryptamine (serotonin) receptor 2A)
- Ehmt2 (euchromatic histone lysine N-methyltransferase 2)
- Ank3 (ankyrin 3, epithelial)
- Pomc (pro-opiomelanocortin-alpha)
- Arhgef10 (Rho guanine nucleotide exchange factor 10)
- Rps6ka1 (ribosomal protein S6 kinase A1)
- Pten (phosphatase and tensin homolog)
- Rasgrf1 (RAS protein-specific guanine nucleotide-releasing factor 1)
- Mat2a (methionine adenosyltransferase 2A)
- Grin2b (glutamate receptor, ionotropic, NMDA2B (epsilon 2))
- Slc25a12 (solute carrier family 25 (mitochondrial carrier, Aralar), member 12)
- Rhoa (ras homolog family member A)
- Slc13a5 (solute carrier family 13 (sodium-dependent citrate transporter), member 5)
- Nr3c2 (nuclear receptor subfamily 3, group C, member 2)
- Tmcc2 (transmembrane and coiled-coil domains 2)
- Slc6a4 (solute carrier family 6 (neurotransmitter transporter, serotonin), member 4)
- Psmb1 (proteasome (prosome, macropain) subunit, beta type 1)
- Oprk1 (opioid receptor, kappa 1)
- Tmcc3 (transmembrane and coiled coil domains 3)
- Hsd11b2 (hydroxysteroid 11-beta dehydrogenase 2)
- Crhr1 (corticotropin releasing hormone receptor 1)
- Pdyn (prodynorphin)

Identifier: DOID:251
Synonyms: alcohol-induced disorder; alcohol-induced disorders
Parent terms: is a substance-induced psychosis; is a Alcohol-Induced Disorders, Nervous System
Child terms with annotated genes: fetal alcohol spectrum disorder (45); alcoholic psychosis (1)
